# abnormal meiotic DNA double-strand break formation

Organism: Schizosaccharomyces pombe
Source: PomBase single-locus phenotype annotations

A cellular process phenotype in which generation of double-strand breaks at defined hotspots throughout the genome during meiosis I is abnormal.

Genes whose perturbation gives this phenotype (2):
- rec11 (meiotic cohesin complex STAG protein Rec11): rec11-5A (amino_acid_mutation, Not assayed or wild type, gel electrophoresis) PMID:25579976
- spo5 (meiotic RNA-binding protein 1): spo5delta (deletion, gel electrophoresis) PMID:16896214

Further genes annotated to more specific terms (12):
mde2, mei4, rec10, rec12, rec14, rec24, rec25, rec27, rec6, rec7, rec8, tel1

Identifier: FYPO:0003564
Parent terms: is a abnormal meiotic recombination
Child terms with annotated genes: abolished meiotic DNA double-strand break formation (12); increased meiotic DNA double-strand break formation near existing double-strand break (1)
